Organism: Homo sapiens
Source: Enrichr library ENCODE TF ChIP-seq 2015
Set type: target genes near binding peaks of a transcription factor in ChIP experiments
Resource: http://genome.ucsc.edu/ENCODE/downloads.html

Genes (1999):
AAMP, AAR2, ABCA11P, ABCA15P, ABCA7, ABCB6, ABCF3, ABHD1, ABHD10, ACAT1, ACAT2, ACOT13, ACOT9, ACTA1, ACTR8, ADAM17, ADAM1A, ADAM32, ADGRG3, ADIG, ADIRF, ADM5, ADNP, ADRM1, ADSS1,
AFAP1-AS1, AFF1, AGA, AGBL2, AGBL5, AGO2, AGO3, AHCYL2, AHNAK, AIFM2, AKAP5, AKAP8, AKAP8L, AKR1C1, AKT2, ALDH4A1, ALDOC, ALG13, ALG5, ALS2, AMD1, AMDHD2, AMFR, AMH, AMIGO3,
AMN, ANKRD12, ANKRD17, ANKRD23, ANKRD37, ANP32B, ANTKMT, ANXA1, ANXA7, AOC2, AP4M1, AP5Z1, APOE, APOM, APRG1, APRT, APTX, AQP11, ARF4, ARF6, ARFGAP2, ARFGAP3, ARIH1, ARIH2, ARIH2OS,
ARL2BP, ARL6IP1, ARL6IP6, ARL9, ARMC5, ARMC7, ARPC1B, ARPC4, ARPC4-TTLL3, ARRDC1-AS1, ARSD, ASB16, ASB6, ASF1A, ASIC3, ASMTL-AS1, ASPDH, ASPHD1, ATAD1, ATF2, ATP2A1, ATP6V0B, ATP6V1B2, ATP8B3, ATXN1,
ATXN2L, AZIN1, B3GALT4, B3GNT8, B3GNT9, B4GALT3, B4GALT7, BAZ1A, BAZ2A, BBLN, BBOF1, BCAN, BCL2L12, BCL3, BCL7C, BCL9L, BCLAF1, BGLAP, BHLHE40, BICDL2, BICDL3P, BKGD, BMP8A, BMPR1A, BOLA3,
BOLA3-DT, BPHL, BRICD5, BRPF3, BTBD16, BTBD19, BTG1, BUD13, BUD31, BZW1, C11orf91, C12orf57, C15orf61, C16orf46, C18orf32, C19orf33, C19orf48P, C1orf122, C1orf216, C1orf56, C1R, C20orf144, C20orf204, C21orf58, C22orf39,
C3orf62, C5orf15, C5orf24, C6orf120, C6orf62, C7orf25, C8G, C8orf82, C9, C9orf163, CAAP1, CABYR, CACNA1G, CACNG6, CACYBP, CAD, CALHM2, CALML4, CAMK2N2, CANX, CAP1, CAPN12, CAPN15, CAPNS1, CAPS,
CARD9, CARHSP1, CASTOR1, CBLN3, CBX3, CC2D1B, CCAR2, CCDC106, CCDC107, CCDC138, CCDC146, CCDC163, CCDC17, CCDC24, CCDC28B, CCDC34, CCDC78, CCDC9, CCDC97, CCNA2, CCNB2, CCNDBP1, CCNL2, CCNP, CCT6B,
CCT7, CD151, CD24, CD2BP2, CD320, CD59, CD68, CDAN1, CDC20, CDC25B, CDC42, CDC42EP2, CDC50A, CDC6, CDCA7, CDH24, CDHR2, CDK10, CDK16, CDK19, CDK3, CDKN2D, CDV3, CEACAM19, CEBPD,
CELSR3, CEMP1, CENPA, CEP192, CEP89, CFAP119, CFAP141, CFAP251, CFAP53, CFAP70, CFL1, CFL1P1, CHAF1B, CHCHD5, CHD1, CHD2, CHD8, CHEK1, CHML, CHMP1B, CHRAC1, CHRNA10, CHRNG, CHTF8, CIB1,
CIDEB, CILP2, CIMIP2B, CIRBP, CIRBP-AS1, CISD2, CISD3, CITED4, CKS1B, CKS2, CLCF1, CLIC3, CLK1, CLK2, CNIH2, CNOT3, CNOT7, CNP, COL20A1, COL7A1, COPB1, COQ3, COQ7, CORT, COX18,
COX7A1, COX7A2, COX8A, CPEB2, CPNE1, CPSF1, CPT1C, CREB3, CRELD1, CRIM1, CRIP1, CRK, CRNDE, CRTC2, CRYM, CSKMT, CSNK1D, CSNK1G1, CSPG5, CSRP1, CTBP1, CTBP1-DT, CTCF, CTIF, CTNNA1,
CTNNAL1, CTNS, CTRC, CTRL, CTSL, CTSW, CTXN1, CUL7, CUL9, CUTA, CXCR3, CXorf38, CYB561D2, CYB5D1, CYB5R2, CYCSP52, CYP27B1, CYRIB, CYSTM1, CYTH2, DAPK3, DBN1, DCDC2B, DCUN1D4, DDAH2,
DDX19A, DDX21, DDX23, DDX3Y, DDX41, DECR2, DENND4B, DERL3, DGKI, DGUOK, DHPS, DHRS11, DHRS12, DHRS3, DHX15, DHX9, DICER1, DICER1-AS1, DKC1, DLAT, DLG1, DLG4, DLGAP1-AS1, DLK2, DMAC1,
DMAC2, DMAP1, DNAAF2, DNAI1, DNAJB12, DNAJB14, DNAJB5, DNAJC21, DNAJC9, DNAJC9-AS1, DND1, DNLZ, DNTTIP2, DOCK5, DONSON, DPM2, DPP7, DQX1, DRC5, DRC8, DRD4, DUS3L, DUSP28, DUSP5, DVL2,
DXO, DYNLRB1, DYNLT2B, DYRK1B, EBPL, ECH1, ECI1, EDC4, EDEM1, EDF1, EEF1A1, EEF1AKMT1, EEF1B2, EEF1D, EFCAB12, EFEMP2, EFNA1, EFNB2, EGR1, EHMT1, EIF2B2, EIF2B4, EIF2S2, EIF3A, EIF3G,
EIF4EBP3, EIF4G1, EIF5, ELAVL3, ELF4, ELK1, ELK4, ELL3, ELMO3, ENAH, ENO1, ENO1-AS1, ENOPH1, ENTPD5, EOLA2, EP400P1, EPC1, EPHA2, EPHX3, EPN1, ERCC3, EREG, ERP29, ERRFI1, ETF1,
ETS2, EXOSC1, EXOSC6, EXOSC8, EZR, F2RL1, FAAP100, FAAP24, FADS1, FAF2, FAM174C, FAM177B, FAM194C, FAM219A, FAM3A, FAM53B, FANCG, FARP2, FASTKD4, FBLL1, FBXL18, FBXL22, FBXL3, FBXL5, FBXL9P,
FBXO10, FBXO21, FBXO22, FBXO5, FBXW4, FBXW5, FBXW9, FCER1G, FDX2, FECH, FEM1B, FEN1, FES, FEZ2, FKBP11, FKBP2, FLJ42393, FLNB, FNDC3B, FOS, FOSL1, FOSL2, FOXN2, FOXRED1, FREY1,
FSTL3, FTSJ3, FTX, FUBP1, FUS, G3BP1, G3BP2, G6PD, GABARAP, GABPB2, GADD45A, GALE, GARIN1A, GARIN5B, GATD3, GCAT, GCLC, GCN1, GCNA, GCNT3, GDPGP1, GEM, GEN1, GET4, GFER,
GFPT1, GGA2, GGN, GHRL, GJA1, GJC2, GLA, GLIS2, GLS, GMCL1, GMNN, GMPPB, GMPR2, GNAT1, GNG13, GNG5, GNRH1, GNRHR2, GOLGA2, GOLGB1, GOLPH3L, GP1BA, GP6, GPAA1, GPATCH4,
GPBAR1, GPBP1L1, GPCPD1, GPD1, GPN2, GPR3, GPRIN2, GPS1, GPS2, GPT, GPX1, GPX4, GRAMD1A, GRIN2D, GRIN3B, GSK3A, GSK3B, GSR, GSTO2, GSTZ1, GTF2A1, GTF2A2, GTPBP2, GTPBP4, GTPBP6,
GULP1, GUSBP5, H1-0, H1-2, H1-3, H1-4, H2AC11, H2AC12, H2AC15, H2AC18, H2AC20, H2AC21, H2AC6, H2AZ1, H2BC11, H2BC12, H2BC15, H2BC17, H2BC20P, H2BC21, H2BC4, H2BC5, H3-3B, H3C1, H3C10,
H4C1, H4C11, H4C2, H4C5, H4C8, H4C9, HAGHL, HAPSTR1, HAX1, HBP1, HBQ1, HCCS, HCFC1, HCG25, HCLS1, HDAC10, HECTD3, HERPUD1, HES4, HES7, HEXIM1, HGD, HIF1A, HIGD1B, HIGD2A,
HIRIP3, HIVEP1, HIVEP2, HK3, HMBS, HMCES, HMGA1, HMGB1, HMGB2, HMGN2, HNRNPA2B1, HNRNPA3, HNRNPC, HNRNPD, HNRNPDL, HNRNPF, HNRNPH1, HNRNPH2, HNRNPH3, HNRNPK, HNRNPU, HNRNPUL1, HOXA2, HOXD9, HP1BP3,
HS1BP3, HSBP1L1, HSD11B1L, HSD3B7, HSH2D, HSP90AB4P, HSPA5, HSPB1, HSPB6, HSPD1, HSPE1, HSPE1-MOB4, HYPK, IAH1, IARS1, IBA57, IBTK, ID1, IDI1, IDI2, IDI2-AS1, IDS, IER5, IER5L, IFFO1,
IFITM10, IFNA1, IFNAR2, IFT70B, IGFBP3, IKBKG, IL10RB, IL11, IL11RA, IL17C, IL18BP, ILF3, INAFM1, INE1, ING1, ING5, INO80E, INPP5E, INPP5K, INTS6, IP6K2, IPO4, IPO9, IQCC, IQCN,
IRF1, IRF2BP2, IRF3, IRF7, IRF9, IRS2, IRX5, ISG20, ISG20L2, ISL2, ISLR, ISY1, ISY1-RAB43, ISYNA1, ITGAV, ITGB1BP2, ITGB5, ITPRIPL2, IVNS1ABP, JKAMP, JMJD1C, JMJD6, JMJD7, JMJD7-PLA2G4B, JMJD8,
JOSD1, JPT2, JUNB, JUND, KAT8, KBTBD4, KCMF1, KCND1, KCNJ14, KCNK7, KCNRG, KDM4B, KHDC4, KHNYN, KHSRP, KIAA0753, KIAA1958, KIF23, KIF9, KIFBP, KIFC3, KLC1, KLC2, KLF16, KLF3,
KLF3-AS1, KLF7, KLHDC2, KLHDC9, KLHL11, KLHL18, KLHL24, KLHL5, KMT2E, KMT2E-AS1, KPNA4, KPTN, KRABD5, KRCC1, KRTCAP3, KTI12, L3HYPDH, LAMTOR1, LAMTOR3, LATS2, LBH, LBX2, LDHA, LDHAL6B, LDLRAD2,
LEAP2, LEKR1, LEMD2, LENEP, LENG1, LENG8, LGALS3, LGSN, LIAS, LIF, LIME1, LINC-PINT, LINC00111, LINC00235, LINC00304, LINC00312, LINC00339, LINC00852, LINC01465, LINC01963, LINC02878, LITAF, LMNA, LOC100009676, LOC100128071,
LOC100128788, LOC100128881, LOC100129148, LOC100129480, LOC100129518, LOC100129617, LOC100129716, LOC100129726, LOC100130093, LOC100130417, LOC100130522, LOC100130855, LOC100131551, LOC100132215, LOC100132774, LOC100133957, LOC100134713, LOC100190939, LOC100268168, LOC100270746, LOC100271836, LOC100272228, LOC100287036, LOC100287559, LOC100288432,
LOC100288911, LOC100289019, LOC100289230, LOC100289509, LOC100289511, LOC100303749, LOC100306951, LOC100505624, LOC100505681, LOC100506033, LOC100506046, LOC100506071, LOC100506083, LOC100506190, LOC100506548, LOC100506649, LOC100506686, LOC100506746, LOC100506757, LOC100506804, LOC100507034, LOC100507086, LOC100507217, LOC100507331, LOC100507495,
LOC100507564, LOC100507567, LOC100507577, LOC100507588, LOC100527964, LOC100630918, LOC100652739, LOC100652768, LOC148413, LOC151534, LOC152217, LOC155060, LOC256880, LOC283104, LOC284009, LOC284023, LOC284837, LOC285033, LOC285456, LOC286059, LOC339666, LOC340037, LOC401052, LOC440300, LOC440900,
LOC440944, LOC441009, LOC441177, LOC643669, LOC646471, LOC646862, LOC646903, LOC652276, LOC730091, LOC84989, LOC90784, LONP1, LRCH3, LRFN4, LRRC14, LRRC24, LRRC41, LRRC73, LRRN4CL, LRRTM2, LSMEM2, LSS, LTB4R, LTB4R2, LTBP4,
LTC4S, LXN, LYL1, LYPLA2, LYRM2, MAFG, MAFG-AS1, MAGOH, MALAT1, MALSU1, MAMDC2, MAN2B1, MAN2C1, MAP1LC3A, MAP3K8, MAP7D1, MAP7D2, MAPK15, MAPK1IP1L, MAPK6, MAPK8IP3, MAPKBP1, MARCHF2, MARCKSL1, MASTL,
MAT2A, MAZ, MC1R, MCCD1, MCM3AP-AS1, MCM7, ME1, MED22, MED29, MELTF, MEPCE, METTL23, METTL25B, MFAP4, MFF, MGC16142, MICAL1, MICALL2, MICOS13, MIDN, MIF-AS1, MIR103A2, MIR103B2, MIR106B, MIR1205,
MIR1207, MIR1224, MIR1225, MIR1226, MIR1238, MIR1248, MIR126, MIR1282, MIR150, MIR1539, MIR17, MIR17HG, MIR181A2HG, MIR183, MIR18A, MIR1908, MIR1909, MIR1914, MIR1915, MIR1915HG, MIR193A, MIR199B, MIR21, MIR2116, MIR22,
MIR2355, MIR23A, MIR23AHG, MIR23B, MIR24-1, MIR24-2, MIR25, MIR27A, MIR27B, MIR29A, MIR29B1, MIR29B2, MIR29C, MIR3064, MIR3074, MIR31, MIR3126, MIR3128, MIR3138, MIR3143, MIR3153, MIR3154, MIR3158-1, MIR3158-2, MIR3178,
MIR3187, MIR3188, MIR3190, MIR3191, MIR3193, MIR31HG, MIR320A, MIR324, MIR3605, MIR3619, MIR3620, MIR3651, MIR3654, MIR365A, MIR3690, MIR374A, MIR374B, MIR374C, MIR3975, MIR421, MIR4257, MIR4258, MIR4284, MIR4292, MIR4321,
MIR4326, MIR4426, MIR4442, MIR4467, MIR4479, MIR4482, MIR4492, MIR4500HG, MIR452, MIR4530, MIR4531, MIR4639, MIR4641, MIR4647, MIR4656, MIR4657, MIR4658, MIR4664, MIR4682, MIR4684, MIR4712, MIR4721, MIR4728, MIR4745, MIR4746,
MIR4751, MIR4758, MIR4761, MIR4762, MIR4763, MIR4769, MIR4775, MIR4785, MIR4802, MIR4803, MIR4804, MIR499A, MIR499B, MIR5047, MIR545, MIR573, MIR590, MIR600HG, MIR611, MIR612, MIR614, MIR629, MIR630, MIR631, MIR637,
MIR661, MIR671, MIR7-1, MIR711, MIR762, MIR877, MIR92B, MIR93, MIR933, MIR943, MIR96, MIRLET7A2, MIRLET7A3, MIRLET7B, MIRLET7BHG, MIRLET7D, MIRLET7I, MIS18A, MISP, MKKS, MKLN1, MKRN9P, MLANA, MLPH, MMACHC,
MMP25, MND1, MNMIP1, MOGS, MORC2-AS1, MORF4L1, MORN1, MOV10, MPDU1, MPG, MPHOSPH8, MPI, MPV17, MRC2, MRNIP, MROH6, MRPL12, MRPL24, MRPL41, MRPL47, MRPL53, MRPS12, MRPS28, MRS2P2, MSH4,
MSH6, MSLNL, MSN, MST1, MT2A, MTCL1, MTF1, MTFR1L, MTHFD1L, MTHFD2, MTHFS, MTMR10, MTMR11, MTRF1L, MTX1, MUC1, MXD1, MYADM, MYG1, MYL12A, MYL12B, MYO15A, MYO1C, MYO1F, MYO1G,
N4BP2L2, NAA15, NAA38, NAAA, NABP1, NADK, NAGLU, NAMPT, NANOS1, NAP1L4, NAPRT, NAT10, NAT14, NCBP2, NDUFB2, NDUFB5, NDUFC1, NDUFS1, NDUFS3, NDUFS8, NECAB2, NECAB3, NEDD8, NEDD8-MDP1, NEK10,
NEK9, NEU3, NFE2L2, NFKB2, NFX1, NHP2, NHS, NIF3L1, NIT1, NKIRAS1, NKPD1, NLGN3, NMB, NME2, NME3, NME4, NMRAL2P, NOL7, NOLC1, NOP14-AS1, NOP16, NOP53, NOXO1, NPC1, NPFF,
NPM3, NPPA, NPRL2, NPY4R, NQO1, NR1D1, NR1D2, NR2C2, NR2C2AP, NR4A2, NRADDP, NRAS, NSD2, NTAN1, NTMT1, NUAK2, NUCKS1, NUCLEOLIN, NUDT13, NUDT16L1, NUDT17, NUDT18, NUDT22, NUMBL, NUP153,
NUP210L, NUSAP1, NXF1, OAZ2, ODC1, OGA, OGG1, OIP5, OPN1SW, ORAI3, ORMDL2, OSGIN2, OTUD5, OVCA2, P2RY11, PABPC1, PABPC1L, PABPN1, PACS2, PAF1, PAFAH1B1, PAIP2, PANK2, PAPPA, PAQR6,
PAR1, PARP4, PBLD, PBXIP1, PCBP2, PCGF5, PCNP, PCNT, PCP2, PDAP1, PDCD2, PDCD4, PDCD6, PDCD6IP, PDE2A, PDF, PDHA1, PDK2, PDLIM5, PDXK, PER1, PER2, PEX11B, PEX19, PEX39,
PFDN2, PFKFB4, PFN2, PGAM2, PGD, PGK1, PGM3, PGP, PHAX, PHF1, PHKG1, PHKG2, PHLDA2, PHLDA3, PHLPP2, PHYHD1, PI4K2A, PIEZO1, PIGV, PILRA, PIM1, PIM2, PIN1, PIP4K2B, PIP5KL1,
PISD, PLA2G4F, PLP2, PLPP5, PLPPR3, PMEPA1, PMM1, PNKD, PNMA1, PNPLA2, PNRC1, PNRC2, POFUT4, POLB, POLD1, POLD4, POLDIP3, POLG, POLR1G, POLR2A, POLR2H, POLR2L, POLR3D, POLR3E, POM121C,
POMT1, POMT2, PON3, POP5, PPIA, PPIB, PPIEL, PPIL3, PPP1CA, PPP1R13L, PPP1R14B, PPP1R15B, PPP1R16A, PPP1R21, PPP1R35, PPP1R36, PPP1R3F, PPP3CB, PPP4C, PPRC1, PRADC1, PRAF2, PRAG1, PRDX1, PRDX5,
PRELID1, PRKAG1, PRKD2, PRKRIP1, PRMT3, PRMT5, PROB1, PROCA1, PRORSD1P, PROSER2, PROSER3, PRPF31, PRPF40A, PRR22, PRR7, PRRC2B, PRRT2, PRSS23, PSEN1, PSMA4, PSMA7, PSMB10, PSMB4, PSMC5, PSMD4,
PSMD6, PSMD7, PSMG1, PSMG3, PSMG3-AS1, PSTPIP2, PTBP1, PTGER1, PTMA, PTOV1, PTP4A1, PTPN2, PTPN23, PTPN6, PTPRCAP, PTRH2, PUF60, PUS3, PUSL1, PWP2, PYGM, PYGO2, QRFP, QSER1, R3HCC1,
RAB11B, RAB1B, RAB24, RAB26, RAB33B, RAB40C, RAD23A, RAI14, RANGRF, RAP1GAP, RARB, RARS1, RBBP6, RBM12, RBM3, RBM34, RBM4, RBM5-AS1, RBMX, RBX1, RCAN3, RCAN3AS, RCCD1, RCE1, RCOR2,
RDH5, REC8, RECQL4, REEP2, REM2, RER1, REXO1, RFNG, RFX3, RGL2, RHEB, RHOF, RILP, RIN1, RIPK4, RIT1, RMDN3, RMI1, RMRP, RNASEH2C, RNF103, RNF123, RNF181, RNF208, RNF224,
RNF40, RNH1, RNPS1, RNU12, RNU4ATAC, ROCK2, ROGDI, RPL10A, RPL11, RPL13, RPL15, RPL17, RPL17-C18orf32, RPL18A, RPL21, RPL21P28, RPL22L1, RPL23A, RPL24, RPL26L1, RPL27, RPL29, RPL3, RPL30, RPL31,
RPL34, RPL36, RPL36A, RPL36A-HNRNPH2, RPL37A, RPL39, RPL4, RPL41, RPL7A, RPL9, RPLP0, RPLP2, RPS11, RPS12, RPS15, RPS15A, RPS15AP10, RPS16, RPS19BP1, RPS21, RPS27, RPS3A, RPS8, RPS9, RPSA,
RRAS, RRP1, RRP12, RRP36, RRP7BP, RSKR, RSPH6A, RSRP1, RTL8A, RTN4, RUSC1-AS1, RUSC2, RWDD2A, RXFP4, S100A4, S100A5, SACK1G, SAP25, SARAF, SARNP, SARS2, SCAF1, SCAF8, SCAMP2, SCAMP3,
SCARNA12, SCARNA22, SCARNA5, SCARNA9L, SCFD1, SCG5, SCN1B, SCO2, SCUBE3, SDHD, SEBOX, SEC14L2, SEC16A, SEC31A, SECISBP2, SELENOH, SELENOO, SELENOS, SELPLG, SEMA3B, SEMA4A, SERF2, SERINC4, SERPINB8, SERPINE1,
SERTAD1, SETD5, SETD6, SETD7, SF3A3, SF3B6, SFPQ, SFT2D3, SFXN3, SFXN4, SFXN5, SGMS2, SGSM3, SH2D5, SH3BGRL3, SH3BP1, SHC1, SHISA4, SHPK, SHTN1, SIDT2, SIK1, SIN3A, SIPA1, SIRT7,
SLC12A6, SLC13A3, SLC22A20P, SLC23A3, SLC25A1, SLC25A10, SLC25A42, SLC25A5, SLC25A5-AS1, SLC25A51, SLC25A6, SLC27A3, SLC27A4, SLC33A2, SLC35A2, SLC38A1, SLC45A2, SLC46A1, SLC50A1, SLC75A1, SLC7A1, SLC7A11, SLC7A5, SLC9A3-OT1, SLITRK5,
SLX4IP, SMAD2, SMAD4, SMARCAD1, SMC6, SMG1, SMIM14, SMIM15, SMIM29, SMOX, SMURF1, SNAPC1, SNAPC5, SNHG12, SNORA1, SNORA10, SNORA16A, SNORA17A, SNORA17B, SNORA19, SNORA20, SNORA23, SNORA25, SNORA27, SNORA28,
SNORA30, SNORA31, SNORA32, SNORA33, SNORA38, SNORA4, SNORA41, SNORA44, SNORA48, SNORA50C, SNORA52, SNORA54, SNORA55, SNORA57, SNORA5A, SNORA5B, SNORA5C, SNORA6, SNORA61, SNORA62, SNORA63, SNORA64, SNORA65, SNORA66, SNORA69,
SNORA70, SNORA70G, SNORA71A, SNORA72, SNORA74A, SNORA75, SNORA8, SNORA80A, SNORA80B, SNORA80E, SNORA81, SNORA84, SNORA9, SNORC, SNORD10, SNORD100, SNORD101, SNORD102, SNORD103A, SNORD103B, SNORD104, SNORD105B, SNORD11, SNORD117, SNORD11B,
SNORD121B, SNORD139, SNORD15B, SNORD16, SNORD17, SNORD18A, SNORD18B, SNORD18C, SNORD19, SNORD19B, SNORD21, SNORD22, SNORD23, SNORD24, SNORD28, SNORD29, SNORD30, SNORD31, SNORD32A, SNORD33, SNORD34, SNORD35A, SNORD36A, SNORD36B, SNORD37,
SNORD38A, SNORD38B, SNORD42A, SNORD42B, SNORD43, SNORD46, SNORD4A, SNORD4B, SNORD5, SNORD51, SNORD53, SNORD55, SNORD56, SNORD57, SNORD58A, SNORD58B, SNORD58C, SNORD6, SNORD61, SNORD62A, SNORD62B, SNORD63, SNORD66, SNORD68, SNORD69,
SNORD70, SNORD73A, SNORD83B, SNORD86, SNORD87, SNORD88C, SNORD9, SNORD91A, SNORD91B, SNORD92, SNORD93, SNORD94, SNORD97, SNORD99, SNRPG, SNX14, SNX17, SOX15, SP3, SPATA2L, SPATA31G1, SPATA32, SPATA6L, SPDYA, SPEF1,
SPEN-AS1, SPIB, SPOUT1, SPRED3, SPSB2, SPTBN5, SRA1, SRCAP, SREBF1, SRP72, SRPRA, SRRM2, SRRM5, SRRT, SRSF3, SRSF5, SRSF6, SRSF7, SSC5D, SSH3, ST3GAL3, STARD7, STK24, STON1, STON1-GTF2A1L,
STPG4, STRA6, STRADA, STX1A, STX5, STXBP3, SUCLA2, SUMF2, SUMO3, SUPT16H, SURF1, SURF2, SUV39H2, SWI5, SYCE1L, SYCE2, SYNCRIP, SYNGR2, SYNGR3, SYNRG, TACC3, TADA3, TAF1, TAF10, TAF1D,
TAF9B, TARDBP, TAS1R3, TAX1BP1, TBK1, TBX18, TCEAL3, TCF25, TCF7L2, TCIM, TCIRG1, TDP2, TEDC1, TEDC2, TERB1, TES, TEX22, TEX264, TFAP4, TFPT, TGDS, TGFB2, TGM2, THAP3, THAP7,
THAP7-AS1, THBS3, TIGD5, TIMM13, TIMM29, TIMM8B, TINF2, TIPARP, TIPARP-AS1, TLL2, TLN1, TM4SF20, TM9SF1, TM9SF3, TMC4, TMED1, TMEM116, TMEM120A, TMEM126A, TMEM129, TMEM147, TMEM150A, TMEM179B, TMEM184A, TMEM187,
TMEM190, TMEM208, TMEM223, TMEM230, TMEM240, TMEM258, TMEM39B, TMEM69, TMEM86B, TMEM9B, TMSB10, TMSB4X, TMUB2, TNFAIP2, TNFRSF10B, TNFRSF13C, TNS4, TOB2, TOM1, TOMM20, TOMM20L, TOMM22, TOMM40, TOMM6, TOP2B,
TOR1AIP1, TOR3A, TP53, TPI1, TPM2, TPRKB, TPSG1, TPT1, TRA2B, TRAF2, TRAPPC14, TREX1, TRIM3, TRIOBP, TRMT112, TRNP1, TRNT1, TRPC4AP, TRPT1, TSG101, TSPAN15, TSPAN31, TSPAN4, TSPYL2, TSPYL3,
TSR2, TSSC4, TSSK3, TSSK4, TTC19, TTC36, TTC39A, TTC9B, TTI2, TTLL3, TUBA1B, TUBA1C, TUBB3, TUBB4B, TUBGCP3, TUSC2, TXLNA, TXN, TXNDC17, TXNDC5, TYMP, TYMSOS, TYSND1, UBC, UBE2D3,
UBE2K, UBE2S, UCK2, UFSP1, UGDH, ULK3, UPK3B, UQCC5, UQCRH, UQCRQ, UROD, USE1, USP11, USP21, USP3, USP36, USP53, UTP4, UXT, VAPA, VAV2, VCL, VCP, VDAC2, VEGFA,
VMP1, VPS28, VPS37A, VPS39, VPS4A, VPS9D1, VTI1B, VTRNA1-1, VWCE, WBP1, WBP1L, WDR1, WDR13, WDR27, WDR37, WDR4, WDR45, WDR5B, WDR6, WDR83, WDR83OS, WDR97, WRAP53, WTAP, XBP1,
XPO6, XXYLT1, XYLT2, YDJC, YIPF2, YJEFN3, YME1L1, YPEL4, YPEL5, YRDC, YWHAQ, ZACN, ZBED6, ZBTB1, ZBTB11, ZBTB2, ZBTB21, ZBTB6, ZC2HC1B, ZC2HC1C, ZC3H10, ZCCHC8, ZCWPW1, ZDHHC12, ZDHHC16,
ZEB2, ZFP36L1, ZFP36L2, ZFX, ZNF24, ZNF276, ZNF394, ZNF446, ZNF473CR, ZNF496, ZNF497, ZNF581, ZNF587, ZNF639, ZNF646, ZNF653, ZNF668, ZNF766, ZNF784, ZNF8, ZNF830, ZNHIT2, ZSWIM7, ZWILCH

Set: POLR2AphosphoS2 A549 hg19
